Tayoun-Maawali syndrome
Rattus norvegicus, Rat Genome Database disease ontology annotations

A syndrome characterized by growth restriction, neurodevelopmental delay, and craniofacial abnormalities that has material basis in homozygous mutation in the FBXO22 gene on chromosome 15q24.

Identifier: DOID:0070826
Synonyms: TYMAS
Parent terms: is a autosomal recessive disease; is a syndrome; is a Neurodevelopmental Disorders; is a Growth Disorders; is a Craniofacial Abnormalities
Evidence codes: ISO sequence orthology

Genes annotated directly (1):
- Fbxo22 (F-box protein 22): ISO from ClinVar; ISO from OMIM
